microRNA set: NONMMUG008382
Species: Mus musculus
Database: miEAA, NPInter mature

microRNAs (26):
- mmu-miR-106a-5p
- mmu-miR-1192
- mmu-miR-154-5p
- mmu-miR-17-5p
- mmu-miR-18a-5p
- mmu-miR-196a-5p
- mmu-miR-196b-5p
- mmu-miR-19a-3p
- mmu-miR-19b-3p
- mmu-miR-204-5p
- mmu-miR-20a-5p
- mmu-miR-20b-5p
- mmu-miR-211-5p
- mmu-miR-28a-5p
- mmu-miR-299a-5p
- mmu-miR-30c-5p
- mmu-miR-33-5p
- mmu-miR-362-5p
- mmu-miR-376b-3p
- mmu-miR-410-3p
- mmu-miR-452-3p
- mmu-miR-493-3p
- mmu-miR-495-3p
- mmu-miR-500-3p
- mmu-miR-708-5p
- mmu-miR-93-5p
